# presumptive neural plate

Organism: Danio rerio
Source: ZFIN single-gene phenotypes, by affected structure or process
Aspect: zebrafish anatomy

Region of the gastrula which gives rise to the neural plate.

Genes whose perturbation gives this phenotype (2):
- zdhhc16a (zDHHC palmitoyltransferase 16a): (decreased amount) AB + MO1-zdhhc16a ZDB-PUB-151216-3; (decreased distribution) AB + MO1-zdhhc16a ZDB-PUB-151216-3
- wnt8a (wingless-type MMTV integration site family, member 8a): (wholly anteriorized) WT + MO1-wnt8a ZDB-PUB-090407-14; (wholly anteriorized) WT + MO1-wnt8a + MO2-wnt8a ZDB-PUB-011116-4

Identifier: ZFA:0000063
Synonyms: presumptive central nervous system; prospective neuroectoderm; prospective vegetal ectoderm
Parent terms: is a presumptive structure
